# Rad51C-XRCC3 complex

Organism: Macaca mulatta
Source: Gene Ontology annotations
Aspect: cellular component
Evidence codes: IBA biological aspect of ancestor; IEA electronic annotation

A DNA recombinase mediator complex that contains the Rad51 paralogs RAD51C and XRCC3, or orthologs thereof.

Genes annotated directly (2):
- XRCC3 (X-ray repair cross complementing 3): part of, IBA; IEA
- RAD51C (RAD51 paralog C): part of, IBA; IEA

Identifier: GO:0033065
Synonyms: CX3 complex; Rad55-Rad57 complex
Parent terms: is a DNA recombinase mediator complex; is a nuclear protein-containing complex
